Atypical Ductal Breast Hyperplasia
Homo sapiens, Harmonizome dataset DisGeNET Gene-Disease Associations

Link: https://www.disgenet.org/browser/0/1/0/C1332347
Set type: disease
Association: gene-disease associations curated from genetic association studies
Measurement: genetic association by data aggregation from genome-wide association and other genetic association studies

Genes (76):
WNT5A BRS3 AP2S1 GATAD2B NOTCH1 FOXP1 BEST1 CDKN2A APOE STAT5A ADH1B ERBB2 SKP2 S100A6 HIF1A ADRA1A CA9 RASSF1 FOXA1 PTH NPC1L1 DDX5 LPA APOB KL
CASR TMEFF2 PCSK9 INTS2 WWOX TUBA1B BRCA2 AVP JAG1 CXCL12 BRCA1 IGF1 LDLR IRF1 EDNRA GATA3 POLD3 PPP3R1 GNA11 ADH1A ANXA8 LPAR2 AKT1 GRM1 EPHA3
FHIT KHDRBS1 DMD CCND1 ADRA2B FGF3 CXCR6 SLC2A1 CYP19A1 STAP1 CXCR4 ESR1 LDHB ACKR3 IRF5 HOXA1 GPR42 PGR PYGM SSTR4 RB1 TP53 ANXA6 PIK3CA AQP2
CCN5
